# positive regulation of chondrocyte hypertrophy

Organism: Bos taurus
Source: Gene Ontology annotations
Aspect: biological process
Evidence codes: IEA electronic annotation

Any process that activates or increases the frequency, rate or extent of chondrocyte hypertrophy.

Genes annotated directly (1):
- SMAD7 (SMAD family member 7): involved in, IEA

Identifier: GO:1903043
Synonyms: up regulation of chondrocyte hypertrophy; up-regulation of chondrocyte hypertrophy; upregulation of chondrocyte hypertrophy
Parent terms: is a positive regulation of cell growth; is a positive regulation of developmental growth; is a positive regulation of chondrocyte development; is a regulation of chondrocyte hypertrophy
Regulates: positively regulates chondrocyte hypertrophy
